Set: PMC3620110 F6
Species: Homo sapiens
Database: Enrichr library PFOCR Pathways 2023
Study: PMC3620110
Set type: genes read from a pathway figure of a published paper
Resource: https://pfocr.wikipathways.org/

Genes (39):
ASF1B, AURKA, AURKB, BIRC5, CCNA2, CCNB1, CCNB1-PS, CCNB2, CDC25A, CDC25C, CDC45, CDCA8, CDK1, CDK14, CDKN1A, CDT1, CENPF, GADD45B, H2AC11, H2AC13, H2AC20, H2AC4, H2AC8, H2AX, H4C1,
H4C4, ID2, INCENP, MCM10, MCM2, MCM7, MYBL2, PCNA, PRIM1, RBL1, RFC2, RFC5, TOP2A, WDR76
